Organism: Mus musculus
Source: MSigDB 2026.2.Mm, GO biological process

Members (7):
- Hsph1 (heat shock 105kDa/110kDa protein 1)
- Rack1 (receptor for activated C kinase 1)
- Park7 (Parkinson disease (autosomal recessive, early onset) 7)
- Pink1 (PTEN induced putative kinase 1)
- Trap1 (TNF receptor-associated protein 1)
- Car3
- Akt1 (Akt serine/threonine kinase 1)

Set: GOBP_REGULATION_OF_INTRINSIC_APOPTOTIC_SIGNALING_PATHWAY_IN_RESPONSE_TO_HYDROGEN_PEROXIDE
regulation of intrinsic apoptotic signaling pathway in response to hydrogen peroxide
Exact source: GO:1903750
